# PMC3921136-CIN-13-2014-021-s001.pdf-229-ZNF689 ZNF689

Organism: Homo sapiens
Source: Enrichr library Rummagene transcription factors
Set type: gene sets mined from supplementary tables of open-access papers
Resource: https://rummagene.com/

Genes (38):
- CHAMP1 (chromosome alignment maintaining phosphoprotein 1)
- KRABD5 (KRAB domain containing 5)
- ZNF419 (zinc finger protein 419)
- ZNF691 (zinc finger protein 691)
- ZNF692 (zinc finger protein 692)
- ZNF696 (zinc finger protein 696)
- ZNF7 (zinc finger protein 7)
- ZNF703 (zinc finger protein 703)
- ZNF706 (zinc finger protein 706)
- ZNF707 (zinc finger protein 707)
- ZNF710 (zinc finger protein 710)
- ZNF711 (ZFX family zinc finger ZNF711)
- ZNF740 (zinc finger protein 740)
- ZNF746 (zinc finger protein 746)
- ZNF750 (zinc finger protein 750)
- ZNF76 (zinc finger protein 76)
- ZNF764 (zinc finger protein 764)
- ZNF768 (zinc finger protein 768)
- ZNF770 (zinc finger protein 770)
- ZNF771 (zinc finger protein 771)
- ZNF773 (zinc finger protein 773)
- ZNF775 (zinc finger protein 775)
- ZNF777 (zinc finger protein 777)
- ZNF780A (zinc finger protein 780A)
- ZNF786 (zinc finger protein 786)
- ZNF787 (zinc finger protein 787)
- ZNF790 (zinc finger protein 790)
- ZNF791 (zinc finger protein 791)
- ZNF8 (zinc finger protein 8)
- ZNF800 (zinc finger protein 800)
- ZNF821 (zinc finger protein 821)
- ZNF830 (zinc finger protein 830)
- ZNF839 (zinc finger protein 839)
- ZNF878 (zinc finger protein 878)
- ZNF880 (zinc finger protein 880)
- ZNFX1 (zinc finger NFX1-type containing 1)
- ZNHIT1 (zinc finger HIT-type containing 1)
- ZNHIT2 (zinc finger HIT-type containing 2)

Study: PMC3921136
